Organism: Xenopus laevis
Source: Gene Ontology annotations
Aspect: biological process
Evidence codes: IEA electronic annotation

Genes annotated directly (1):
- spart.L (spartin L homeolog): acts upstream of or within, IEA

GO term: lipophagy
The selective degradation of lipid droplets by macroautophagy.
Identifier: GO:0061724
Parent terms: is a macroautophagy
